amphetamine abuse
Saccharomyces cerevisiae S288C, Alliance of Genome Resources disease annotations

A substance abuse that involves the recurring use of amphetamines despite negative consequences.

Identifier: DOID:670
Synonyms: amphetamine-related disorder; amphetamine-related disorders; amphetamine use disorder
Parent terms: is a substance abuse
Evidence codes: IEA electronic annotation

Associated genes (8):
- CTA1 (catalase A): marker via orthology, IEA based on Cat (Rno)
- HOS1 (histone deacetylase): marker via orthology, IEA based on Hdac8 (Rno)
- SCH9 (serine/threonine protein kinase SCH9): implicated via orthology, IEA based on AKT1 (Hsa)
- STE11 (mitogen-activated protein kinase kinase kinase STE11): implicated via orthology, IEA based on nsy-1 (Cel)
- CTT1 (catalase T): marker via orthology, IEA based on Cat (Rno)
- TPK1 (cAMP-dependent protein kinase catalytic subunit TPK1): marker via orthology, IEA based on Prkaca (Rno)
- TPK2 (cAMP-dependent protein kinase catalytic subunit TPK2): marker via orthology, IEA based on Prkaca (Rno)
- TPK3 (cAMP-dependent protein kinase catalytic subunit TPK3): marker via orthology, IEA based on Prkaca (Rno)
